utilization of carbon source: decreased (sucrose)
Candida albicans SC5314, Candida Genome Database phenotype annotations

Parent terms: is a utilization of carbon source: decreased

Genes whose perturbation gives this phenotype (1):
- KRE9 (Kre9p): null, homozygous diploid, classical genetics PMID:9707560
